# GOBP_POSITIVE_REGULATION_OF_HORMONE_SECRETION

Organism: Mus musculus
Source: MSigDB 2026.2.Mm, GO biological process

positive regulation of hormone secretion

Members (199):
Rph3al, Arhgef7, Gnaq, Snx4, Stx4a, Gip, Ghrl, Mpc2, Agt, Ghrh, Pex5l, Slc30a8, Aacs, Gpr39, Pla2g6, Prkn, Neurod1, Nr1h4, Myh9, Nlgn2, Gpr27, Cacna1d, Pparg, Ppp3cb, Pdx1,
Prkd1, Drd2, Psmd9, Tacr3, Spp1, Nmu, Fgb, Camk2n1, Aldoa, Nkx3-1, P2ry1, Lrp1, C1qtnf12, Cyp19a1, Ildr1, Fga, Fgfr4, Pfkfb2, Ghrhr, Edn2, Gper1, Ptpn11, Tcf7l2, Gipr, Egfr,
Sct, Tmf1, Hnf1a, Mrgpre, Oga, Capn10, Ptger4, C1qtnf3, Blk, Myb, Cntf, Lepr, Tunar, Abcc8, Sirt1, Glul, Edn1, Tardbp, Nnat, Irs2, Gal, Nucb2, Hfe, Ffar4, Rbp4,
Myrip, Gpld1, Selenot, Edn3, C2cd2l, Aimp1, Sox4, Gprc6a, Foxl2, Serp1, Fgg, Glrx, Ncoa6, Galr1, Pla2g3, Dynll1, Trh, Ffar1, Rab8b, Tfr2, Oxct1, Pfkm, Lrrc8a, Doc2b, Nell2,
Nr0b2, C1qtnf1, Clcf1, Acsl4, Cask, Fgfr1, Mlxipl, Casr, Pck2, Gja1, Cckar, Cd38, Fto, Cacna1e, Abcg1, Sybu, Slc2a2, Osbp, Rasl10b, Irs1, Cartpt, Vdr, Gpr68, Bglap2, Snap25,
Ucn3, Sox11, Tac1, Inhbb, Sirt3, Cacna1c, Prkce, Mfn2, Trpm4, Smad4, Crhr2, Crh, Apln, Jak2, Cckbr, Nmb, Ptger3, Trpa1, Lif, Rfx6, Hif1a, Cyp2j5, Glud1, Lep, Glp1r,
Ucn, Crhr1, Adcy8, Kif5b, Tacr1, Slc25a12, Trpm5, Gabbr1, Vsnl1, Efna5, Adcyap1, Isl1, Tnfsf11, Gm28040, Pmch, Rac1, Ecrg4, Retn, Sirt6, Runx1, Ppard, Vamp8, Trpm2, Arrb1, Abat,
Itsn1, Hcar2, Atg7, Kiss1r, Nkx6-1, Nadk, Gnas, Bmp6, Cyp27b1, Bad, Cacng4, Tm7sf3, Pfkfb1, Dab2, Mcu, Grp, Cacna2d1, Acvr2a, Camp, Hcfc1, Gck, Gcg, Creb1, Baiap3

Exact source: GO:0046887
